Gene set: particulate
Species: Homo sapiens
Database: Harmonizome dataset GeneRIF Biological Term Annotations
Set type: biological term
Association: gene-biological term associations from literature-supported statements describing functions of genes
Measurement: association by literature curation

Genes (38):
- ACTG1 (actin gamma 1)
- ANKRD26 (ankyrin repeat domain 26)
- ARG2 (arginase 2)
- BCL2L11 (BCL2 like 11)
- CCL20 (C-C motif chemokine ligand 20)
- CDKN1A (cyclin dependent kinase inhibitor 1A)
- CXCL8 (C-X-C motif chemokine ligand 8)
- DSP (desmoplakin)
- GSTM1 (glutathione S-transferase mu 1)
- GSTM2 (glutathione S-transferase mu 2)
- GSTT1 (glutathione S-transferase theta 1)
- HDAC1 (histone deacetylase 1)
- HMOX1 (heme oxygenase 1)
- IL1B (interleukin 1 beta)
- IL6 (interleukin 6)
- MAPK1 (mitogen-activated protein kinase 1)
- MAPK3 (mitogen-activated protein kinase 3)
- MUC5AC (mucin 5AC, oligomeric mucus/gel-forming)
- NOS3 (nitric oxide synthase 3)
- NPPC (natriuretic peptide C)
- NRF1 (nuclear respiratory factor 1)
- PDE4D (phosphodiesterase 4D)
- PGPEP1 (pyroglutamyl-peptidase I)
- PIN1 (peptidylprolyl cis/trans isomerase, NIMA-interacting 1)
- PREP (prolyl endopeptidase)
- PRKAR2A (protein kinase cAMP-dependent type II regulatory subunit alpha)
- PRKCA (protein kinase C alpha)
- PTAFR (platelet activating factor receptor)
- PTGS2 (prostaglandin-endoperoxide synthase 2)
- RACK1 (receptor for activated C kinase 1)
- SCGB1A1 (secretoglobin family 1A member 1)
- TGM2 (transglutaminase 2)
- TLR4 (toll like receptor 4)
- TNF (tumor necrosis factor)
- TRIM5 (tripartite motif containing 5)
- TRPM2 (transient receptor potential cation channel subfamily M member 2)
- TRPV1 (transient receptor potential cation channel subfamily V member 1)
- VEGFA (vascular endothelial growth factor A)
